lsy-2
Caenorhabditis elegans, WormEnrichr library GO Biological Process 2018

Set type: genes annotated to a Gene Ontology biological process

Genes (98):
- aha-1 (Aryl hydrocarbon receptor nuclear translocator homolog)
- ahr-1 (Aryl hydrocarbon receptor protein 1)
- ama-1 (DNA-directed RNA polymerase II subunit RPB1)
- aptf-1 (Transcription factor aptf-1)
- aptf-3 (Transcription factor AP-2 C-terminal domain-containing protein)
- aptf-4 (Transcription factor aptf-4)
- C18B2.4 (GRAM domain-containing protein)
- camt-1 (Calmodulin-binding transcription activator homolog 1)
- cec-10 (Chromo domain-containing protein)
- ceh-14 (LIM/homeobox protein ceh-14)
- ceh-16 (Homeobox protein engrailed-like ceh-16)
- ceh-17 (Homeobox protein ceh-17)
- ceh-20 (Homeobox protein ceh-20)
- ceh-21 (Homeobox protein ceh-21)
- ceh-22 (Homeobox domain-containing protein;Homeobox protein ceh-22)
- ceh-28 (Homeobox protein ceh-28)
- ceh-36 (Homeobox protein ceh-36)
- ceh-38 (Homeobox protein ceh-38;One cut domain family member)
- ceh-39 (Homeobox protein ceh-39)
- cep-1 (Transcription factor cep-1)
- cfp-1 (CXXC-type zinc finger protein 1)
- che-1 (C2H2-type domain-containing protein;Transcription factor che-1)
- cky-1 (PAS domain-containing protein cky-1)
- clk-1 (NADPH-dependent 3-demethoxyubiquinone 3-hydroxylase, mitochondrial)
- cmk-1 (Calcium/calmodulin-dependent protein kinase type 1)
- cyl-1 (Cyclin L homolog cyl-1)
- dpff-1 (Zinc finger protein dpff-1)
- egl-44 (TEA domain-containing protein;Transcription enhancer factor-like protein egl-44)
- elof-1 (Transcription elongation factor 1 homolog)
- F26A10.2 (C2H2-type domain-containing protein)
- fos-1 (Transcription factor fos-1)
- hif-1 (Hypoxia-inducible factor 1;PAS domain-containing protein)
- him-6 (RecQ-like DNA helicase blm-1)
- his-38 (Histone H4)
- his-64 (Histone H4)
- his-67 (Histone H4)
- hlh-1 (Myoblast determination protein 1 homolog)
- hlh-17 (Helix-loop-helix protein 17)
- hlh-2 (Helix-loop-helix protein hlh-2)
- hlh-4 (Helix-loop-helix protein 4)
- hlh-8 (Twist-related protein)
- hsr-9 (Protein hsr-9)
- jun-1 (BZIP domain-containing protein;Transcription factor jun-1)
- klu-1 (C2H2-type domain-containing protein)
- klu-2 (C2H2-type domain-containing protein)
- let-526 (ARID domain-containing protein)
- lin-26 (Transcription factor lin-26)
- lin-59 (putative histone-lysine N-methyltransferase lin-59)
- lpin-1 (LNS2/PITP domain-containing protein)
- mab-5 (Homeobox protein mab-5)
- mcrs-1 (FHA domain-containing protein)
- mdt-15 (Mediator of RNA polymerase II transcription subunit 15)
- mdt-19 (Mediator of RNA polymerase II transcription subunit 19)
- mls-2 (Homeobox protein mls-2)
- mxl-1 (Max-like protein 1)
- mxl-3 (Protein mxl-3)
- nfyb-1 (Nuclear transcription factor Y subunit nfyb-1)
- nfyc-1 (Nuclear transcription factor Y subunit nfyc-1)
- nhr-25 (Nuclear hormone receptor family member nhr-25)
- nhr-258 (Nuclear Hormone Receptor family)
- nhr-277 (Nuclear receptor)
- nhr-3 (Nuclear hormone receptor family member nhr-3)
- nhr-38 (Nuclear receptor domain-containing protein)
- nhr-48 (Nuclear hormone receptor family member nhr-48;Nuclear receptor domain-containing protein)
- nhr-49 (NR LBD domain-containing protein;Nuclear hormone receptor family member nhr-49)
- nhr-67 (Nuclear hormone receptor family member nhr-67)
- npp-2 (Nuclear pore complex protein Nup85)
- npp-20 (Protein SEC13 homolog)
- nurf-1 (Bromo domain-containing protein;Bromodomain-containing protein;DDT domain-containing protein;Nucleosome-remodeling factor subunit NURF301;Nucleosome-remodeling factor subunit NURF301-like)
- odr-7 (Nuclear hormone receptor family member odr-7)
- pal-1 (Homeobox protein pal-1)
- pop-1 (Protein pop-1)
- rha-1 (ATP-dependent RNA helicase A;RNA helicase)
- set-16 (PHD-type domain-containing protein)
- set-27 (protein-histidine N-methyltransferase)
- skn-1 (BZIP domain-containing protein;Protein skinhead-1)
- sma-3 (Dwarfin sma-3)
- sma-6 (Serine/threonine-protein kinase receptor sma-6)
- sta-1 (Signal transducer and activator of transcription 1)
- sys-1 (Beta-catenin homolog sys-1)
- taf-1 (Bromo domain-containing protein;Transcription initiation factor TFIID subunit 1)
- taf-10 (Transcription initiation factor TFIID subunit 10)
- taf-2 (Transcription initiation factor TFIID subunit 2)
- taf-4 (Transcription initiation factor TFIID subunit 4)
- taf-9 (Transcription initiation factor TFIID subunit 9)
- tbp-1 (TATA-box-binding protein)
- tir-1 (ADP-ribosyl cyclase/cyclic ADP-ribose hydrolase;NAD(+) hydrolase tir-1;Sterile alpha and TIR motif-containing protein 1)
- tlf-1 (TATA box-binding protein-like 1)
- unc-30 (Homeobox domain-containing protein;Homeobox protein unc-30)
- unc-42 (Homeobox protein unc-42)
- unc-55 (Nuclear hormone receptor unc-55)
- vab-3 (Paired box protein 6 homolog)
- wbp-2 (GRAM domain-containing protein)
- xpb-1 (General transcription and DNA repair factor IIH helicase/translocase subunit XPB)
- xpd-1 (General transcription and DNA repair factor IIH helicase subunit XPD)
- zfh-2 (Zinc Finger and Homeobox;Zinc finger homeobox protein 4;Zinc finger protein)
- zfp-2 (Zinc finger protein zfp-2)
- ztf-3 (C2H2-type domain-containing protein)
